Organism: Homo sapiens
Source: Human Phenotype Ontology gene annotations

Genes with this phenotype in their diseases (1):
- CRELD1 (CRELD disulfide isomerase 1): Jeffries-Lakhani neurodevelopmental syndrome (OMIM:620771, 2/18)

Phenotype: Mild hypermetropia
A form of hypermetropia with not more than +2.00 diopters.
Identifier: HP:0031728
Synonyms: Mild hyperopia
Parent terms: is a Hypermetropia
